microRNA set: nucleus
Species: Mus musculus
Database: miEAA, miRPathDB GO Cellular component mature

microRNAs (7):
mmu-miR-100-3p, mmu-miR-1932, mmu-miR-3080-3p, mmu-miR-369-5p, mmu-miR-450a-5p, mmu-miR-7085-3p, mmu-miR-713
